microRNA set: morphine receptor activity (GO:0038047)
Species: Mus musculus
Database: miEAA, GO Annotations indirect mature

microRNAs (5):
- mmu-miR-339-3p
- mmu-miR-466d-5p
- mmu-miR-466i-5p
- mmu-miR-466k
- mmu-miR-466l-5p
